# negative regulation of intrinsic apoptotic signaling pathway in response to DNA damage

Organism: Caenorhabditis elegans
Source: Gene Ontology annotations
Aspect: biological process
Evidence codes: IMP mutant phenotype

Any process that stops, prevents or reduces the frequency, rate or extent of intrinsic apoptotic signaling pathway in response to DNA damage.

Genes annotated directly (4):
- rbx-1 (RING-box protein 1): involved in, IMP (occurs in germ cell) PMID:18340346
- rpm-1 (E3 ubiquitin-protein ligase rpm-1): involved in, IMP (occurs in germ cell) PMID:18340346
- skr-1 (Skp1-related protein): involved in, IMP (occurs in germ cell) PMID:18340346
- skr-7 (Skp1-related protein): involved in, IMP (occurs in germ cell) PMID:18340346

Identifier: GO:1902230
Synonyms: down regulation of intrinsic apoptotic signaling pathway in response to DNA damage; down-regulation of intrinsic apoptotic signaling pathway in response to DNA damage; downregulation of intrinsic apoptotic signaling pathway in response to DNA damage
Parent terms: is a regulation of intrinsic apoptotic signaling pathway in response to DNA damage; is a negative regulation of intrinsic apoptotic signaling pathway
Regulates: negatively regulates intrinsic apoptotic signaling pathway in response to DNA damage
